# negative regulation of phosphorylation (GO:0042326)

Organism: Danio rerio
Source: FishEnrichr library GO Biological Process 2018
Set type: genes annotated to a Gene Ontology biological process

Genes (9):
ankle2, camk2n1a, camk2n2b, cdkn1ba, cdkn1bb, cdkn1ca, cdkn1cb, ppifb, prkn
